# ATG1/ULK1 kinase complex

Organism: Homo sapiens
Source: Enrichr library Jensen COMPARTMENTS
Set type: proteins located in a subcellular compartment
Resource: http://compartments.jensenlab.org/

Genes (82):
AKT1 AMBRA1 ATG101 ATG13 ATG14 ATG16L1 ATG3 ATG4B ATG5 ATG7 ATG9A ATXN7 BECN1 BIK BPI BPIFB3 C9orf72 CAMK1 CAMKK2 CCNH CD300C CHMP2B DACT1 DVL2 EXOC2
FEZ1 FGF18 FGFR4 GABARAP GABARAPL1 GABARAPL2 GIGYF1 GIGYF2 GNRHR HHAT HSA-MIR-100-5P HSA-MIR-30A-5P HSA-MIR-99A-5P HSA-MIR-99B-5P IRGM KLHL20 LAPTM4B LRPPRC MAD2L2 MAP1LC3B MAP1LC3C MAP1S MFAP4 MIR375 MTM1
MTMR14 MTMR3 MTOR NOD2 NRBF2 ORMDL3 PAQR3 PI3 PIK3C3 PIK3R4 PIRT PSMD4 RAB1A RAB39B RB1CC1 RPS6KB1 RUBCN SMCR8 SQSTM1 TECPR2 TFEB TKT TP53BP2 ULK1 ULK2
ULK3 USP19 UVRAG VMP1 WDR41 YWHAZ ZFYVE1
